Organism: Homo sapiens
Source: Enrichr library PheWeb 2019
Set type: genes mapped to variants associated with a trait
Resource: http://pheweb.sph.umich.edu/

Genes (19):
- LINC01644 (long independently transcribed non-coding RNA 1644)
- PTPN13 (protein tyrosine phosphatase non-receptor type 13)
- NWD2 (NACHT and WD repeat domain containing 2)
- FHIP1A (FHF complex subunit HOOK interacting protein 1A)
- MYOM1 (myomesin 1)
- CREB5 (cAMP responsive element binding protein 5)
- GLUD1 (glutamate dehydrogenase 1)
- MRPL23 (mitochondrial ribosomal protein L23)
- SEC63 (SEC63 protein translocation regulator)
- ADGRL4 (adhesion G protein-coupled receptor L4)
- MAN2A1 (mannosidase alpha class 2A member 1)
- DNAH5 (dynein axonemal heavy chain 5)
- UBXN7 (UBX domain protein 7)
- CDC73 (cell division cycle 73)
- GABRR1 (gamma-aminobutyric acid type A receptor subunit rho1)
- NUBPL (NUBP iron-sulfur cluster assembly factor, mitochondrial)
- MYLIP (myosin regulatory light chain interacting protein)
- IRX1 (iroquois homeobox 1)
- LPIN2 (lipin 2)

Gene list: Anemia in chronic kidney disease
